# Tetralogy of Fallot

Organism: Homo sapiens
Source: Enrichr library Jensen DISEASES
Set type: genes associated with a disease
Resource: http://diseases.jensenlab.org/

Genes (12):
FMO5, ZNF74, CFC1B, SAP30L, CLTCL1, UFD1, NKX1-2, DYNLT2, EPS15L1, LZTR1, SNX8, MTARC1
